Organism: Mus musculus
Source: miEAA, GO Annotations indirect mature

microRNAs (4):
mmu-miR-133a-3p, mmu-miR-1a-3p, mmu-miR-206-3p, mmu-miR-24-3p

microRNA set: mitotic DNA replication initiation (GO:1902975)
